Organism: Rattus norvegicus
Source: miEAA, miRWalk GO mature

microRNAs (1):
rno-miR-499-5p

microRNA set: GO0006606 protein import into nucleus
